PAGE4 (Homo sapiens): relations recorded in curated interaction databases

PAGE4 interacts with ACLY (BioGRID) [PMID 32698014]; ACTA1 (BioGRID) [PMID 32698014]; ACTBL2 (BioGRID) [PMID 32698014]; ADAR (BioGRID) [PMID 32698014]; AHCY (BioGRID) [PMID 32698014]; ALDH5A1 (BioGRID) [PMID 32698014]; ALG13 (BioGRID) [PMID 32698014]; ANKFY1 (BioGRID) [PMID 32698014]; ANKRD28 (BioGRID) [PMID 32698014]; ATP1A1 (BioGRID) [PMID 32698014]; ATP2A1 (BioGRID) [PMID 32698014]; ATP5F1B (BioGRID) [PMID 32698014]; ATP5F1C (BioGRID) [PMID 32698014]; ATP5PO (BioGRID) [PMID 32698014]; BCLAF1 (BioGRID) [PMID 32698014]; BMS1 (BioGRID) [PMID 32698014]; BOLA2 (BioGRID) [PMID 32698014]; BOLA2B (BioGRID) [PMID 32698014]; BUB3 (BioGRID) [PMID 32698014]; CAD (BioGRID) [PMID 32698014]; CAMSAP3 (BioGRID) [PMID 32698014]; CANX (BioGRID) [PMID 32698014]; CBS (BioGRID) [PMID 32698014]; CCAR2 (BioGRID) [PMID 32698014]; CCT2 (BioGRID) [PMID 32698014].
PAGE4 interacts with CCT3 (BioGRID) [PMID 32698014]; CCT4 (BioGRID) [PMID 32698014]; CCT5 (BioGRID) [PMID 32698014]; CCT6A (BioGRID) [PMID 32698014]; CCT8 (BioGRID) [PMID 32698014]; CHCHD3 (BioGRID) [PMID 32698014]; CHERP (BioGRID) [PMID 32698014]; CLASP2 (BioGRID) [PMID 32698014]; CLNS1A (BioGRID) [PMID 32698014]; CLTC (BioGRID) [PMID 32698014]; CMBL (BioGRID) [PMID 32698014]; CSE1L (BioGRID) [PMID 32698014]; DDX17 (BioGRID) [PMID 32698014]; DDX21 (BioGRID) [PMID 32698014]; DDX3X (BioGRID) [PMID 32698014]; DDX5 (BioGRID) [PMID 32698014]; DHX15 (BioGRID) [PMID 32698014]; DHX36 (BioGRID) [PMID 32698014]; DLAT (BioGRID) [PMID 32698014]; DLST (BioGRID) [PMID 32698014]; DYNC1H1 (BioGRID) [PMID 32698014]; EEF1A1 (BioGRID) [PMID 32698014]; EEF1B2 (BioGRID) [PMID 32698014]; EEF1G (BioGRID) [PMID 32698014]; EEF2 (BioGRID) [PMID 32698014].
PAGE4 interacts with EIF3B (BioGRID) [PMID 32698014]; EIF4B (BioGRID) [PMID 32698014]; ENO1 (BioGRID) [PMID 32698014]; EPRS1 (BioGRID) [PMID 32698014]; EXOSC6 (BioGRID) [PMID 32698014]; FASN (BioGRID) [PMID 32698014]; FLNA (BioGRID) [PMID 32698014]; GART (BioGRID) [PMID 32698014]; GMDS (BioGRID) [PMID 32698014]; GNL3 (BioGRID) [PMID 32698014]; GSR (BioGRID) [PMID 32698014]; H1-4 (BioGRID) [PMID 32698014]; H2AC11 (BioGRID) [PMID 32698014]; H2AC13 (BioGRID) [PMID 32698014]; H2AC15 (BioGRID) [PMID 32698014]; H2AC16 (BioGRID) [PMID 32698014]; H2AC17 (BioGRID) [PMID 32698014]; H2BC18 (BioGRID) [PMID 32698014]; HNRNPF (BioGRID) [PMID 32698014]; HNRNPK (BioGRID) [PMID 32698014]; HNRNPL (BioGRID) [PMID 32698014]; HNRNPM (BioGRID) [PMID 32698014]; HNRNPU (BioGRID) [PMID 32698014]; HNRNPUL1 (BioGRID) [PMID 32698014]; HRNR (BioGRID) [PMID 32698014].
PAGE4 interacts with HSD17B10 (BioGRID) [PMID 32698014]; HSP90AA1 (BioGRID) [PMID 32698014]; HSP90AB1 (BioGRID) [PMID 32698014]; HSP90B1 (BioGRID) [PMID 32698014]; HSPA1A (BioGRID) [PMID 32698014]; HSPA1B (BioGRID) [PMID 32698014]; HSPA5 (BioGRID) [PMID 32698014]; HSPA7 (BioGRID) [PMID 32698014]; HSPA8 (BioGRID) [PMID 32698014]; HSPA9 (BioGRID) [PMID 32698014]; HSPD1 (BioGRID) [PMID 32698014]; HSPH1 (BioGRID) [PMID 32698014]; HUWE1 (BioGRID) [PMID 32698014]; IARS1 (BioGRID) [PMID 32698014]; IGF2BP1 (BioGRID) [PMID 32698014]; ILF2 (BioGRID) [PMID 32698014]; ILF3 (BioGRID) [PMID 32698014]; IMPDH2 (BioGRID) [PMID 32698014]; IPO8 (BioGRID) [PMID 32698014]; IVNS1ABP (BioGRID) [PMID 32698014]; JAK1 (BioGRID) [PMID 32698014]; JUN (IntAct) [PMID 26242913]; KCTD17 (BioGRID) [PMID 32698014]; KCTD2 (BioGRID) [PMID 32698014]; KCTD5 (BioGRID) [PMID 32698014].
PAGE4 interacts with KHSRP (BioGRID) [PMID 32698014]; KIF11 (BioGRID) [PMID 32698014]; KRT1 (BioGRID) [PMID 32698014]; KRT14 (BioGRID) [PMID 32698014]; KRT9 (BioGRID) [PMID 32698014]; LARP1 (BioGRID) [PMID 32698014]; LBR (BioGRID) [PMID 32698014]; LMNA (BioGRID) [PMID 32698014]; LRRC47 (BioGRID) [PMID 32698014]; MAP1B (BioGRID) [PMID 32698014]; MAP3K7 (BioGRID) [PMID 32698014]; MAT2A (BioGRID) [PMID 32698014]; MATR3 (BioGRID) [PMID 32698014]; MCM3 (BioGRID) [PMID 32698014]; MCM5 (BioGRID) [PMID 32698014]; MGA (BioGRID) [PMID 32698014]; MOB2 (BioGRID) [PMID 32698014]; MYBBP1A (BioGRID) [PMID 32698014]; MYH9 (BioGRID) [PMID 32698014]; NASP (BioGRID) [PMID 32698014]; NCL (BioGRID) [PMID 32698014]; NKRF (BioGRID) [PMID 32698014]; NME1 (BioGRID) [PMID 32698014]; NPM1 (BioGRID) [PMID 32698014]; OAT (BioGRID) [PMID 32698014].
PAGE4 interacts with OGT (BioGRID) [PMID 32698014]; OTUD4 (BioGRID) [PMID 32698014]; PAGE1 (BioGRID) [PMID 32698014]; PAICS (BioGRID) [PMID 32698014]; PARP1 (BioGRID) [PMID 32698014]; PFKFB2 (BioGRID) [PMID 32698014]; PFKFB3 (BioGRID) [PMID 32698014]; PGAM5 (BioGRID) [PMID 32698014]; PHB1 (BioGRID) [PMID 32698014]; PHB2 (BioGRID) [PMID 32698014]; PHF5A (BioGRID) [PMID 32698014]; PHGDH (BioGRID) [PMID 32698014]; PKM (BioGRID) [PMID 32698014]; POLD1 (BioGRID) [PMID 32698014]; PPAN (BioGRID) [PMID 32698014]; PPM1A (BioGRID) [PMID 32698014]; PPM1B (BioGRID) [PMID 32698014]; PPP2R1A (BioGRID) [PMID 32698014]; PPP2R2A (BioGRID) [PMID 32698014]; PRDX2 (BioGRID) [PMID 32698014]; PRDX6 (BioGRID) [PMID 32698014]; PRKDC (BioGRID) [PMID 32698014]; PRMT5 (BioGRID) [PMID 32698014]; PRPF31 (BioGRID) [PMID 32698014]; PRPF8 (BioGRID) [PMID 32698014].
PAGE4 interacts with PSMA4 (BioGRID) [PMID 32698014]; PSMD4 (BioGRID) [PMID 32698014]; PTBP1 (BioGRID) [PMID 32698014]; PTS (BioGRID) [PMID 32698014]; QPCTL (BioGRID) [PMID 32698014]; RARA (BioGRID) [PMID 32698014]; RB1CC1 (BioGRID) [PMID 32698014]; RBM10 (BioGRID) [PMID 32698014]; RBM17 (BioGRID) [PMID 32698014]; RBMX (BioGRID) [PMID 32698014]; RCC2 (BioGRID) [PMID 32698014]; RIF1 (BioGRID) [PMID 32698014]; RIOK1 (BioGRID) [PMID 32698014]; RPL10 (BioGRID) [PMID 32698014]; RPL10A (BioGRID) [PMID 32698014]; RPL11 (BioGRID) [PMID 32698014]; RPL12 (BioGRID) [PMID 32698014]; RPL13 (BioGRID) [PMID 32698014]; RPL13A (BioGRID) [PMID 32698014]; RPL14 (BioGRID) [PMID 32698014]; RPL15 (BioGRID) [PMID 32698014]; RPL18A (BioGRID) [PMID 32698014]; RPL19 (BioGRID) [PMID 32698014]; RPL21 (BioGRID) [PMID 32698014]; RPL23 (BioGRID) [PMID 32698014].
PAGE4 interacts with RPL24 (BioGRID) [PMID 32698014]; RPL26L1 (BioGRID) [PMID 32698014]; RPL27 (BioGRID) [PMID 32698014]; RPL27A (BioGRID) [PMID 32698014]; RPL28 (BioGRID) [PMID 32698014]; RPL29 (BioGRID) [PMID 32698014]; RPL3 (BioGRID) [PMID 32698014]; RPL30 (BioGRID) [PMID 32698014]; RPL32 (BioGRID) [PMID 32698014]; RPL34 (BioGRID) [PMID 32698014]; RPL35A (BioGRID) [PMID 32698014]; RPL36 (BioGRID) [PMID 32698014]; RPL36A (BioGRID) [PMID 32698014]; RPL37 (BioGRID) [PMID 32698014]; RPL4 (BioGRID) [PMID 32698014]; RPL5 (BioGRID) [PMID 32698014]; RPL6 (BioGRID) [PMID 32698014]; RPL7 (BioGRID) [PMID 32698014]; RPL7A (BioGRID) [PMID 32698014]; RPL8 (BioGRID) [PMID 32698014]; RPN1 (BioGRID) [PMID 32698014]; RPS11 (BioGRID) [PMID 32698014]; RPS13 (BioGRID) [PMID 32698014]; RPS15A (BioGRID) [PMID 32698014]; RPS16 (BioGRID) [PMID 32698014].
PAGE4 interacts with RPS18 (BioGRID) [PMID 32698014]; RPS2 (BioGRID) [PMID 32698014]; RPS20 (BioGRID) [PMID 32698014]; RPS23 (BioGRID) [PMID 32698014]; RPS24 (BioGRID) [PMID 32698014]; RPS25 (BioGRID) [PMID 32698014]; RPS3 (BioGRID) [PMID 32698014]; RPS3A (BioGRID) [PMID 32698014]; RPS4X (BioGRID) [PMID 32698014]; RPS5 (BioGRID) [PMID 32698014]; RPS6 (BioGRID) [PMID 32698014]; RPS8 (BioGRID) [PMID 32698014]; RPS9 (BioGRID) [PMID 32698014]; RSL1D1 (BioGRID) [PMID 32698014]; RUVBL1 (BioGRID) [PMID 32698014]; RUVBL2 (BioGRID) [PMID 32698014]; SCYL2 (BioGRID) [PMID 32698014]; SDHA (BioGRID) [PMID 32698014]; SERBP1 (BioGRID) [PMID 32698014]; SF3B1 (BioGRID) [PMID 32698014]; SF3B2 (BioGRID) [PMID 32698014]; SF3B3 (BioGRID) [PMID 32698014]; SLC25A3 (BioGRID) [PMID 32698014]; SLC25A5 (BioGRID) [PMID 32698014]; SLC3A2 (BioGRID) [PMID 32698014].
PAGE4 interacts with SMCHD1 (BioGRID) [PMID 32698014]; SNRPD3 (BioGRID) [PMID 32698014]; SNRPN (BioGRID) [PMID 32698014]; SPIN1 (BioGRID) [PMID 32698014]; SPINDOC (BioGRID) [PMID 32698014]; SPTAN1 (BioGRID) [PMID 32698014]; SPTBN1 (BioGRID) [PMID 32698014]; SRRM2 (BioGRID) [PMID 32698014]; SRSF1 (BioGRID) [PMID 32698014]; SRSF6 (BioGRID) [PMID 32698014]; STK38 (BioGRID) [PMID 32698014]; STK38L (BioGRID) [PMID 32698014]; TAB1 (BioGRID) [PMID 32698014]; TCOF1 (BioGRID) [PMID 32698014]; TCP1 (BioGRID) [PMID 32698014]; THRAP3 (BioGRID) [PMID 32698014]; TMPO (BioGRID) [PMID 32698014]; TNKS (BioGRID) [PMID 32698014, 33961781]; TNKS2 (BioGRID) [PMID 32698014, 33961781]; TRIM21 (BioGRID) [PMID 32698014]; TRIM28 (BioGRID) [PMID 32698014]; TUBA1B (BioGRID) [PMID 32698014]; TUBB4B (BioGRID) [PMID 32698014]; TUFM (BioGRID) [PMID 32698014]; UBA1 (BioGRID) [PMID 32698014].
PAGE4 interacts with UBB (BioGRID) [PMID 32698014]; USP15 (BioGRID) [PMID 32698014]; VDAC2 (BioGRID) [PMID 32698014]; WDR26 (BioGRID) [PMID 32698014]; WDR77 (BioGRID) [PMID 32698014]; XRCC5 (BioGRID) [PMID 32698014]; XRN2 (BioGRID) [PMID 32698014]; YBX1 (BioGRID) [PMID 32698014]; YWHAE (BioGRID) [PMID 32698014]; YWHAG (BioGRID) [PMID 32698014].